Organism: Homo sapiens
Source: ChEA3 tissue library, breast
Content: genes co-expressed with the factor in samples of this tissue

Co-expressed genes (300):
GFAP, NANOG, MAP3K15, FANCD2OS, KLHDC1, FBXW10, BMI1P1, RP11-44N17.1, LLNLF-187D8.1, RPL32P31, CTD-2542C24.3, NOTO, RP11-164C12.1, SLC51A, XXBAC-BCX105G6.12, SNX18P14, RP11-172F4.2, NIFKP4, RPS6P20, CD3G, TMEM68, ADRB1, RP11-46H11.2, PCBP2P3, ALG14,
CACNA1A, NIM1K, GTF2IRD2P1, LMO7DN, RP11-648O15.1, CH17-125A10.1, SUMO2P6, TMEM192, RPSAP7, TVP23C, POM121L7P, RP11-286N22.8, CNR2, LCE1E, PPIL6, OLA1P2, OPA3, PPP1R27, DDX25, TBCCD1, C8orf74, TLR7, RIPPLY3, IDO2, RP11-15G8.1,
SAR1B, RP1-296G17.3, CSF2RA, KCTD19, PDCD6IPP2, ZNF66, MS4A10, ATP5MC1P5, AC008686.1, ZNF556, RP11-302B13.1, FER1L5, MYH3, NBPF2P, HSPB9, PSPN, GCM1, CELF5, ZNF683, ZNF674, H2BC26, FRMPD1, SERAC1, ZBTB8A, MIR9-1HG,
RP11-536C10.1, PLA2G4D, LRRC2, FEM1A, ZNF490, ZNF546, C2orf81, GRK4, CA5A, DCLRE1C, ODAPH, LPO, SIRT5, RPS2P45, TLCD2, SAG, NKAP, YPEL1, ABHD18, EXD1, PARP4P2, CDKL1, CLCN3P1, RP11-30M20.1, AC110926.4,
MPLKIP, C5orf52, SULT1C4, PRR23C, YIPF4, RP5-837I24.1, DAPK2, C9orf153, WHAMM, LGALS14, SLC3A1, MYO3B, SPATA31D2P, SLC47A1, KCNJ14, METTL2B, DNAAF10, SPINK1, GDF5-AS1, ZNF430, C5AR2, PCDHA9, ATP6AP1L, LRTOMT, AP1M1,
SNRNP35, KHDC1, AL354828.2, GEMIN6, FAM124A, ZNF513, NMNAT1, CTSLP2, TCF3P1, FAM110D, AC064850.4, FPR2, BTBD7P1, FAAP24, DRAXIN, IHO1, CELA3B, ZBTB25, RP11-270M14.1, ZNF396, OR9G1, SYCP3, RPS3AP46, C2orf92, ZNF726,
PMCHL1, RP11-51L5.7, LRRC57, SWSAP1, CLEC4M, SLC19A4P, C16orf95, HRH4, ZNF713, DDX50P1, PDZD7, C12orf43, RP11-176H8.1, PCDHGB6, RP11-476C8.2, KRT78, MISO1, RP11-345J4.3, UNGP1, RP11-266I3.1, ATP1A4, SLC36A2, CMB9-22P13.1, SLC35E3, CCDC200,
AOC4P, ZNF688, TMEM266, RP11-617J18.1, CFAP74, NPC1L1, ZNF283, RP11-339B9.1, TRIM72, SLC26A4, RPSAP46, ZNF554, ZNF20, LINC02210, TCF23, NOS1, CCDC158, SLC25A48, LYRM4, RP11-1016B18.1, SHOX, CBX3P4, ZFP14, CLNK, MORN3,
ZNF677, OR51E2, AC010287.1, ZNF333, CTB-134H23.3, CHST6, IFT20, CTC-559E9.6, MAPDA, SLC26A8, ABHD1, CTD-2006C1.13, ZNF90P3, SIX3, ATCAY, IL40, GGN, ABHD14A, CCL16, TVP23A, CCDC163, FAM161A, KRT8P14, AICDA, RPS2P28,
DUX4L21, LRRC36, RP11-452D2.2, ZNF383, MACROD2, MRLN, ZBTB3, HSD17B13, LRRC19, KIRREL3, NOS2P3, ANHX, AC008694.3, ACTG1P9, TMEM236, DNAJC8P1, PEX16, GDPGP1, LRP2BP, PLCXD1, CEP43, CNKSR3, CYP17A1, HDIP1, AFMID,
ATP8B3, FRMD1, CATIP, ZNF483, TRPV5, ZNF665, CATSPERG, ZNF268, FAM177A1, IZUMO1, AC008132.13, SLC16A10, CRPPA, ZNF766, CPEB1, ART4, SLC35G4, GTF2H5, ST3GAL2, RNF125, ZNF850, KCNG4, GLULP6, TMEM231, MOGAT3,
PRLHR, CEP112, TFAP4, ABRAXAS1, DUSP28, DMBX1, MTFMT, DNAJC24, ERN2, PCBD2, RP11-812E19.5, MDS2, FCAR, PRND, CLVS1, SHBG, ADAM5, TMEM116, RP11-111M22.2, HCRTR1, SLC24A4, PKD1L2, RP11-124D2.7, FBXO48, SLC22A2

Transcription factor: NR1I3 (nuclear receptor subfamily 1 group I member 3)
